Organism: Caenorhabditis elegans
Source: Alliance of Genome Resources curated wild-type expression

Genes expressed here (62):
- dab-1 (PID domain-containing protein): (Nematoda Life Stage, in situ reporter) PMID:14630941
- eor-1 (C2H2-type domain-containing protein;Zinc finger protein): (Nematoda Life Stage, in situ reporter) PMID:12130541
- gon-14 (HAT C-terminal dimerization domain-containing protein): (Nematoda Life Stage, in situ reporter) PMID:16322520
- trr-1 (Transcription-associated protein 1): (Nematoda Life Stage, immunohistochemistry) PMID:15068795
- nhr-25 (Nuclear hormone receptor family member nhr-25): (Nematoda Life Stage, in situ reporter) PMID:15314147
- vav-1 (Protein vav;Protein vav-1): (Nematoda Life Stage, in situ reporter) PMID:16239437
- dpl-1 (Transcription factor dpl-1): (Nematoda Life Stage, immunohistochemistry) PMID:11463372
- evl-20 (ADP-ribosylation factor-like protein 2): (Nematoda Life Stage, in situ reporter) PMID:12015966
- acds-10 (Acyl-CoA dehydrogenase family member 11): (Nematoda Life Stage, in situ reporter) PMID:16239437
- apr-1 (Adenomatous polyposis coli protein;Adenomatous polyposis coli protein-related protein 1): (Nematoda Life Stage, immunohistochemistry) PMID:10766743
- set-2 (Histone-lysine N-methyltransferase set-2): (Nematoda Life Stage, in situ reporter) PMID:20188723; (Nematoda Life Stage, in situ reporter) PMID:17967446
- eps-8 (SAM domain-containing protein;SH3 domain-containing protein): (Nematoda Life Stage, in situ reporter) PMID:16688213
- dpy-22 (Mediator of RNA polymerase II transcription subunit 12): (Nematoda Life Stage, in situ reporter) PMID:12441291
- cki-1 (Cyclin-dependent kinase inhibitor 1): (Nematoda Life Stage, in situ reporter) PMID:9716524; (Nematoda Life Stage, in situ reporter) PMID:17251264
- lin-35 (Retinoblastoma-like protein homolog lin-35): (Nematoda Life Stage, immunohistochemistry) PMID:9875852
- bar-1 (Beta-catenin/armadillo-related protein 1): (Nematoda Life Stage, immunohistochemistry) PMID:9716532
- eor-2 (EOR-2): (Nematoda Life Stage, in situ reporter) PMID:12130541
- let-60 (Ras protein let-60): (Nematoda Life Stage, in situ reporter) PMID:9533963
- lin-39 (Homeobox protein lin-39): (Nematoda Life Stage, in situ reporter) PMID:8101474; (Nematoda Life Stage, in situ reporter) PMID:16412617; 2 more
- set-1 (Histone-lysine N-methyltransferase set-1;SET domain-containing protein): (Nematoda Life Stage, in situ reporter) PMID:12119097
- sop-3 (Mediator complex subunit 1;Mediator of RNA polymerase II transcription subunit 1.1): (Nematoda Life Stage, in situ reporter) PMID:11171401
- lin-31 (Protein lin-31): (Nematoda Life Stage, immunohistochemistry) PMID:9604932; (Nematoda Life Stage, immunohistochemistry) PMID:11102360
- egl-18 (Putative transcription factor egl-18): (Nematoda Life Stage, in situ reporter) PMID:12399309
- daf-12 (Nuclear hormone receptor HR3;Nuclear hormone receptor family member daf-12): (Nematoda Life Stage, in situ reporter) PMID:10859169
- plx-1 (Sema domain-containing protein): (Nematoda Life Stage, in situ reporter) PMID:15936335; (Nematoda Life Stage, in situ reporter) PMID:11959816
- sem-5 (Sex muscle abnormal protein 5): (Nematoda Life Stage, in situ reporter) PMID:16495308
- lin-25 (Protein lin-25): (Nematoda Life Stage, immunohistochemistry) PMID:9806929
- lip-1 (Dual specificity protein phosphatase lip-1): (Nematoda Life Stage, in situ reporter) PMID:11161219
- wdr-5.1 (WD repeat-containing protein wdr-5.1): (Nematoda Life Stage, in situ reporter) PMID:17967446
- let-765 (Protein strawberry notch homolog): (Nematoda Life Stage, in situ reporter) PMID:20230814
- puf-8 (PUM-HD domain-containing protein): (Nematoda Life Stage, in situ reporter) PMID:16908630
- pry-1 (Axin-like protein pry-1): (Nematoda Life Stage, in situ reporter) PMID:12023307
- vrk-1 (Serine/threonine-protein kinase VRK1): (Nematoda Life Stage, in situ reporter) PMID:19679119
- lin-14 (Protein lin-14): (Nematoda Life Stage, immunohistochemistry) PMID:1916265; (Nematoda Life Stage, immunohistochemistry) PMID:2922060
- alx-1 (Apoptosis-linked gene 2-interacting protein X 1): (Nematoda Life Stage, in situ reporter) PMID:16236769
- ect-2 (Protein ECT2): (Nematoda Life Stage, in situ reporter) PMID:16170304
- smo-1 (Small ubiquitin-related modifier): (Nematoda Life Stage, in situ reporter) PMID:15466489
- ceh-20 (Homeobox protein ceh-20): (Nematoda Life Stage, in situ reporter) PMID:17084835; (Nematoda Life Stage, in situ reporter) PMID:15750187; 1 more
- mir-84 (ncRNA): (Nematoda Life Stage, in situ reporter) PMID:15766527
- set-16 (PHD-type domain-containing protein): (Nematoda Life Stage, in situ reporter) PMID:20188723
- osm-11 (Notch ligand osm-11): (Nematoda Life Stage, in situ reporter) PMID:18700817; (Nematoda Life Stage, immunohistochemistry) PMID:18700817
- smp-1 (Sema domain-containing protein;Semaphorin-1A): (Nematoda Life Stage, in situ reporter) PMID:15936335
- sur-5 (Acetoacetyl-CoA synthetase): (Nematoda Life Stage, in situ reporter) PMID:9671465
- sem-4 (Spalt-like protein sem-4): (Nematoda Life Stage, in situ reporter) PMID:10926783
- sel-2 (Putative neurobeachin homolog): (Nematoda Life Stage, in situ reporter) PMID:17215302
- chw-1 (CHp/Wrch Rho-like protein homolog): (L3 larva Ce, in situ reporter) PMID:26208319; (L4 larva Ce, in situ reporter) PMID:26208319
- sel-8 (Protein lag-3): (Nematoda Life Stage, in situ reporter) PMID:10884418
- sel-1 (S5 DRBM domain-containing protein): (Nematoda Life Stage, immunohistochemistry) PMID:9043078
- let-418 (Protein let-418): (Nematoda Life Stage, in situ reporter) PMID:11076750
- unc-62 (Homeobox protein unc-62): (Nematoda Life Stage, in situ reporter) PMID:19643105; (Nematoda Life Stage, in situ reporter) PMID:17244357
- sur-2 (Mediator of RNA polymerase II transcription subunit 23): (Nematoda Life Stage, in situ reporter) PMID:7557379
- let-23 (Receptor tyrosine-protein kinase let-23;receptor protein-tyrosine kinase): (Nematoda Life Stage, immunohistochemistry) PMID:10359617
- atg-4.1 (Cysteine protease atg-4.1): (Nematoda Life Stage, in situ reporter) PMID:17244357
- ddb-1 (DNA damage-binding protein 1): (Nematoda Life Stage, in situ reporter) PMID:17145765
- alg-1 (Protein argonaute-1): (Nematoda Life Stage, in situ reporter) PMID:19627982
- lag-2 (Protein lag-2): (Nematoda Life Stage, in situ reporter) PMID:14960273
- ref-2 (Zinc finger transcription factor ref-2): (Nematoda Life Stage, immunohistochemistry) PMID:12091304
- let-502 (Rho-associated protein kinase let-502): (Nematoda Life Stage, in situ reporter) PMID:22975323
- lin-12 (lin-12/Notch intracellular domain): (Nematoda Life Stage, in situ reporter) PMID:8647389; (Nematoda Life Stage, in situ reporter) PMID:23305862; 1 more
- lin-36 (Protein lin-36): (Nematoda Life Stage, in situ reporter) PMID:10393123
- cki-2 (Cyclin-dependent kinase inhibitor domain-containing protein): (Nematoda Life Stage, in situ reporter) PMID:19597327
- lin-53 (putative histone-binding protein lin-53): (Nematoda Life Stage, in situ reporter) PMID:9875852

Structure: P3.p hermaphrodite
descendent cell of post-embryonic blast cell P3, posterior in hermaphrodite.
Identifier: WBbt:0008112
Parent terms: is a P3.p; is a vulval precursor cell
